Organism: Homo sapiens
Source: GenCC gene-disease validity submissions

Genes (1):
- PANK2 (pantothenate kinase 2): strong (autosomal recessive, Genomics England PanelApp); strong (autosomal recessive, Labcorp Genetics (formerly Invitae)) PMID:11479594 PMID:12510040; definitive (autosomal recessive, G2P) PMID:11479594 PMID:12058097

Disease: pantothenate kinase-associated neurodegeneration
Identifier: MONDO:0009319
